Gene list: phospholipid scramblase activity
Species: Homo sapiens
Database: Harmonizome dataset GO Molecular Function Annotations 2023
Description: Catalysis of the movement of phospholipids from one membrane bilayer leaflet to the other, by an ATP-independent mechanism. (Gene Ontology, GO_0017128)
Link: http://amigo.geneontology.org/amigo/term/GO:0017128
Set type: molecular function
Association: gene-molecular function associations from curated gene annotations
Measurement: association by literature curation

Genes (12):
- ANO6 (anoctamin 6)
- ATG9A (autophagy related 9A)
- ATG9B (autophagy related 9B)
- CLPTM1L (CLPTM1 like)
- PLSCR1 (phospholipid scramblase 1)
- PLSCR2 (phospholipid scramblase 2)
- PLSCR3 (phospholipid scramblase 3)
- PLSCR4 (phospholipid scramblase 4)
- PLSCR5 (phospholipid scramblase family member 5)
- TMEM41B (transmembrane protein 41B)
- VMP1 (vacuole membrane protein 1)
- XKR8 (XK related 8)
